Organism: Homo sapiens
Source: DSigDB
Evidence: PubChem bioassay activity

Targets (14):
- ALOX12 (arachidonate 12-lipoxygenase, 12S type): Potency 14.1254 uM
- ALOX15 (arachidonate 15-lipoxygenase): Potency 6.3096 uM
- BAZ2B (bromodomain adjacent to zinc finger domain 2B): Potency 12.5893 uM
- DRD2 (dopamine receptor D2)
- EHMT2 (euchromatic histone lysine methyltransferase 2): Potency 12.5893 uM; Potency 31.6228 uM
- ESR1 (estrogen receptor 1): Potency 26.6032 uM; Potency 34.3762 uM
- GAA (alpha glucosidase): Potency 17.7828 uM
- ITGA4 (integrin subunit alpha 4)
- NFE2L2 (NFE2 like bZIP transcription factor 2): Potency 54.4827 uM
- NOX1 (NADPH oxidase 1): IC50 0.349 uM; IC50 0.3687 uM
- NR1I2 (nuclear receptor subfamily 1 group I member 2): Potency 44.6684 uM
- PPARG (peroxisome proliferator activated receptor gamma): Potency 39.8107 uM
- RACGAP1 (Rac GTPase activating protein 1): IC50 18.5 uM
- TDP1 (tyrosyl-DNA phosphodiesterase 1): Potency 5.3091 uM; Potency 34.3762 uM

Compound: PHENOTHIAZINE
